Relations of Homo sapiens BRD9 in curated interaction databases, through Pathway Commons

BRD9 interacts with ACTC1 (BioGRID) [PMID 24981860]; ACTL6A (BioGRID) [PMID 24981860, 31753913]; AP3B1 (BioGRID) [PMID 30554943]; ARID1A (BioGRID) [PMID 24981860]; ARID1B (BioGRID) [PMID 24981860]; ARID2 (BioGRID) [PMID 24981860]; ATG16L1 (BioGRID) [PMID 30196744]; ATRX (BioGRID) [PMID 32457312]; BCL7A (IntAct/BioGRID) [PMID 24981860, 28514442, 33961781]; BCL7C (IntAct/BioGRID) [PMID 24981860, 28514442, 33961781]; BICRA (BioGRID) [PMID 24981860, 29374058, 31753913]; BICRAL (BioGRID) [PMID 29374058, 31753913]; BRCA1 (BioGRID) [PMID 34591612]; BRD2 (BioGRID) [PMID 30554943, 31753913]; BRD3 (BioGRID) [PMID 30554943, 31753913]; BRD4 (BioGRID) [PMID 21555454, 29374058, 30554943, 31753913, 32416067]; BRD7 (BioGRID) [PMID 24981860]; CATIP (IntAct/BioGRID) [PMID 25416956, 32296183]; CHMP4B (BioGRID) [PMID 31586073]; CKAP4 (BioGRID) [PMID 31753913]; CSNK2A1 (BioGRID) [PMID 31753913]; CWC22 (BioGRID) [PMID 30554943]; CXXC4 (IntAct/BioGRID) [PMID 26496610]; DNAJA2 (BioGRID) [PMID 31753913]; DPF1 (BioGRID) [PMID 24981860].
BRD9 interacts with DPF2 (BioGRID) [PMID 24981860, 28533407]; DPF3 (BioGRID) [PMID 24981860]; ECT2 (BioGRID) [PMID 31586073]; EPB41L2 (BioGRID) [PMID 30554943]; ESR1 (IntAct/BioGRID) [PMID 31527615]; GABARAPL1 (IntAct) [PMID 37219487]; GATA4 (BioGRID) [PMID 35182466]; H3-3A (BioGRID) [PMID 36089195]; H3-3B (BioGRID) [PMID 36089195]; H3C1 (BioGRID) [PMID 36089195]; H3C10 (BioGRID) [PMID 36089195]; H3C11 (BioGRID) [PMID 36089195]; H3C12 (BioGRID) [PMID 36089195]; H3C2 (BioGRID) [PMID 36089195]; H3C3 (BioGRID) [PMID 36089195]; H3C4 (BioGRID) [PMID 36089195]; H3C6 (BioGRID) [PMID 36089195]; H3C7 (BioGRID) [PMID 36089195]; H3C8 (BioGRID) [PMID 36089195]; HSPBP1 (BioGRID) [PMID 30554943]; JMJD6 (BioGRID) [PMID 30554943]; JMY (BioGRID) [PMID 30554943]; LBR (BioGRID) [PMID 31753913]; MAP1LC3B (IntAct) [PMID 37219487]; MAPKAPK2 (BioGRID) [PMID 33961781].
BRD9 interacts with MSH6 (BioGRID) [PMID 31753913]; MYCN (BioGRID) [PMID 35013218]; NAF1 (BioGRID) [PMID 30554943]; NFE2L1 (IntAct/BioGRID) [PMID 26496610]; NOLC1 (BioGRID) [PMID 30554943, 31753913]; NR2C2 (BioGRID) [PMID 30463901]; NSD3 (BioGRID) [PMID 21555454]; PBRM1 (BioGRID) [PMID 24981860]; PGAM5 (BioGRID) [PMID 31753913]; PHF10 (BioGRID) [PMID 24981860]; PNN (BioGRID) [PMID 30554943]; PPARG (IntAct/BioGRID) [PMID 35140242]; PRC1 (BioGRID) [PMID 31586073]; PRKN (BioGRID) [PMID 35509820]; PRNP (BioGRID) [PMID 36543142]; PSME3 (BioGRID) [PMID 29934401]; RAD51 (BioGRID) [PMID 32457312]; RANBP6 (BioGRID) [PMID 30554943]; RCN2 (BioGRID) [PMID 31753913]; RDH13 (BioGRID) [PMID 30554943]; RICTOR (BioGRID) [PMID 35973513]; RIN3 (IntAct/BioGRID) [PMID 32552912]; RNPS1 (BioGRID) [PMID 33961781]; RUNX1 (BioGRID) [PMID 28533407]; SLC16A1 (BioGRID) [PMID 31753913].
BRD9 interacts with SLC25A11 (BioGRID) [PMID 31753913]; SLC25A12 (BioGRID) [PMID 31753913]; SLC25A13 (BioGRID) [PMID 31753913]; SMARCA2 (BioGRID) [PMID 24981860, 31753913]; SMARCA4 (BioGRID) [PMID 24981860, 29374058, 31043422, 31753913, 35271311]; SMARCB1 (IntAct/BioGRID) [PMID 24981860, 31759698]; SMARCC1 (BioGRID) [PMID 24981860, 31753913, 35271311]; SMARCC2 (IntAct/BioGRID) [PMID 24981860, 28514442, 29374058, 33961781]; SMARCD1 (IntAct/BioGRID) [PMID 24981860, 26186194, 28514442, 31753913, 33961781, 35271311]; SMARCD2 (BioGRID) [PMID 24981860]; SMARCD3 (BioGRID) [PMID 24981860]; SMARCE1 (BioGRID) [PMID 24981860]; SRRM2 (BioGRID) [PMID 30554943]; SS18 (IntAct/BioGRID) [PMID 24981860, 26186194, 28514442, 29374058, 33961781]; SS18L1 (BioGRID) [PMID 24981860]; SS18L2 (IntAct/BioGRID) [PMID 33961781, 35016035]; SSX2 (BioGRID) [PMID 24981860, 26186194, 28514442, 29374058, 33961781]; SSX2B (BioGRID) [PMID 24981860, 26186194, 28514442, 29374058, 33961781]; STAU1 (BioGRID) [PMID 36232890]; STK11IP (BioGRID) [PMID 24981860]; TCOF1 (BioGRID) [PMID 31753913]; TRIM25 (BioGRID) [PMID 29117863]; TUBA1B (BioGRID) [PMID 30554943]; TUFM (BioGRID) [PMID 31753913]; UBE2A (BioGRID) [PMID 28031328].
BRD9 interacts with ZCCHC10 (BioGRID) [PMID 33961781]; ZRANB1 (BioGRID) [PMID 35944360].
BRD9 is in a complex with ACTB (IntAct) [PMID 9843504, 11790558, 12620226, 14681455, 23644491, 28408647 and 3 more]; ACTL6A (IntAct) [PMID 9843504, 11790558, 12620226, 14681455, 23644491, 28408647 and 3 more]; ACTL6B (IntAct) [PMID 9843504, 11790558, 12620226, 14681455, 23644491, 28408647 and 3 more]; BCL7A (IntAct) [PMID 9843504, 11790558, 12620226, 14681455, 23644491, 28408647 and 3 more]; BCL7B (IntAct) [PMID 9843504, 11790558, 12620226, 14681455, 23644491, 28408647 and 3 more]; BCL7C (IntAct) [PMID 9843504, 11790558, 12620226, 14681455, 23644491, 28408647 and 3 more]; BICRA (IntAct) [PMID 9843504, 11790558, 12620226, 14681455, 23644491, 28408647 and 3 more]; BICRAL (IntAct) [PMID 9843504, 11790558, 12620226, 14681455, 23644491, 28408647 and 3 more]; SMARCA2 (IntAct) [PMID 9843504, 11790558, 12620226, 14681455, 23644491, 28408647 and 3 more]; SMARCA4 (IntAct) [PMID 9843504, 11790558, 12620226, 14681455, 23644491, 28408647 and 3 more]; SMARCC1 (IntAct) [PMID 9843504, 11790558, 12620226, 14681455, 23644491, 28408647 and 3 more]; SMARCD1 (IntAct) [PMID 9843504, 11790558, 12620226, 14681455, 23644491, 28408647 and 3 more]; SS18 (IntAct) [PMID 9843504, 11790558, 12620226, 14681455, 23644491, 28408647 and 3 more].